TG(20:0/20:0/20:1(11Z))[iso3]
Homo sapiens, Harmonizome dataset HMDB Metabolites of Enzymes

Link: http://www.hmdb.ca/metabolites/HMDB05415
Set type: metabolite
Association: protein-metabolite associations by manual literature curation
Measurement: association by literature curation

Genes (30):
CPT2, LPL, MTTP, PLB1, LIPC, DGAT2, LIPF, CPT1B, PNLIPRP2, MOGAT2, P4HB, PNLIPRP3, LIPG, PNPLA4, MOGAT3, PNLIP, DGAT1, CEL, PNLIPRP1, CPT1A, MGLL, GPAT3, CES1, PNPLA3, LIPE,
MOGAT1, PNPLA2, LIPA, PLIN4, APOC2
